Organism: Homo sapiens
Source: Harmonizome dataset CCLE Cell Line Gene Mutation Profiles
Set type: cell line
Association: gene-cell line associations by mutation of gene in cell line
Measurement: gene mutation by hybrid capture sequencing

Genes (107):
AAK1, ACVR2A, ADAM28, ADAMTSL3, ADGRG4, ALPK1, AR, AURKC, AXL, BMP4, CACNB2, CARD9, CDK11B, CEP43, CHIC2, CLTCL1, COL1A1, CTBP2, CTNNB1, CTTN, CXCL12, DAPK1, DDR2, DGKB, DNAH8,
DYRK1A, EDNRB, EGF, EPHA4, ETV1, FLI1, FLNB, FN1, GMPS, GPC3, GRIA3, GUCY2C, HIF1A, HNF1A, HOXD10, ILK, ITGA10, ITPR2, KAT6B, KLK3, KSR2, LAMA1, LATS2, MAML3, MAP2K1,
MAP3K1, MAP3K14, MAP3K19, MAP3K4, MAPK10, MAPK3, MARK4, MYLK, N4BP2, NACA, NCAM1, NCAPD3, NCOA3, NEK3, NFIA, NFKBIA, NPM1, NPR1, NR1H2, NUAK2, NUP153, PAX3, PCM1, PDE4DIP, PDGFRA,
PGR, PIK3C2G, PIK3CG, PMS1, PREX2, PRKCA, PRKDC, RASGRF1, RECQL4, RELA, RUNX1T1, SHH, SMURF1, SORL1, STK10, STK31, TCF21, TEC, TENM1, TGFB2, TLK1, TMEM123, TP53, TP63, TRIM33,
TRPS1, TTBK1, TTN, TXK, UBE3B, VEGFC, VPS13B

Gene set: KE39
A immortal human stomach-derived cell line cell that has the characteristics: Human cell line derived from gastric cancer (Cell Line Ontology, CLO_0050802)
